GO0008376 acetylgalactosaminyltransferase activity
Homo sapiens, miEAA, miRWalk GO mature

microRNAs (10):
- hsa-let-7a-5p
- hsa-miR-124-3p
- hsa-miR-126-5p
- hsa-miR-16-5p
- hsa-miR-192-5p
- hsa-miR-215-5p
- hsa-miR-26b-5p
- hsa-miR-335-5p
- hsa-miR-378a-3p
- hsa-miR-423-3p
